Therapeutic Target Database, successful target

Drugs by highest clinical status
Approved: DEOXYCYTIDINE (inhibitor); Penciclovir (inhibitor)
Preregistration: TK-DLI (modulator)
Phase 3: FV-100 (inhibitor); Radiosensitizer gene therapy (inhibitor)
Phase 2/3: RP101
Phase 2: HQK-1004 (modulator)
Phase 1: Ad-OC-hsvTK/valacyclovir (inhibitor); Thymidine kinase-expressing adenovirus and ganciclovir suicide gene therapy (modulator); Rilapladib (inhibitor)
Discontinued in Phase 3: Sitimagene ceradenovec (modulator)
Investigative: 6-Hydroxypropylthymine (inhibitor); 3-(2-propyn-1-yl)thymidine (inhibitor); ITdU (inhibitor); 5-Iodo-2'-Deoxyuridine-5'-Monophosphate (inhibitor); 1-[2-(2-triphenylmethoxyethoxy)ethyl]thymine (inhibitor); (South)-Methanocarba-Thymidine (inhibitor); 6-(Dihydroxy-Isobutyl)-Thymine (inhibitor); 5-propyl-2'-deoxyuridine (inhibitor); L-5-(bromovinyl)deoxyuridine (inhibitor); 9-(4-Hydroxybutyl)-N2-Phenylguanine (inhibitor); L-5-iodo-2'-deoxyuridine (inhibitor); 3'-(1,2,3-Triazol-1-yl)-3'-deoxy-beta-D-thymidine (inhibitor); BVDU-MP (inhibitor); 9-Hydroxypropyladenine, S-Isomer (inhibitor); 2-phenylamino-9-(4-hydroxy-butyl)-6-oxopurine (inhibitor); 5-Bromothienyldeoxyuridine (inhibitor); 1-[7-(triphenylmethoxy)heptyl]thymine (inhibitor); 9-Hydroxypropyladenine, R-Isomer (inhibitor); Edoxudine (inhibitor); N2-(3-trifluoromethylphenyl)guanine (inhibitor); 2'-Deoxyuridine (inhibitor); 1-[5-(triphenylmethoxy)pentyl]thymine (inhibitor); Deoxythymidine (inhibitor); 1-[6-(triphenylmethoxy)hexyl]thymine (inhibitor); P1-(5'-Adenosyl)P5-(5'-Thymidyl)Pentaphosphate (inhibitor); 1-[(Z)-4-(triphenylmethoxy)-2-butenyl]thymine (inhibitor); Thymidine-5'-Phosphate (inhibitor); 2'-deoxythymidine triphosphate (inhibitor)

Function: cytosol, identical protein binding, thymidine kinase activity, zinc ion binding, DNA metabolic process, nucleobase-containing compound metabolic process, protein homotetramerization, pyrimidine nucleoside salvage, thymidine metabolic process
EC number: EC 2.7.1.21
Class: Kinase
Synonyms: Thymidine kinase, cytosolic
Gene: TK1
Target: Thymidine kinase 1 (TK1)
